GO0010832 negative regulation of myotube differentiation
Mus musculus, miEAA, miRWalk GO mature

microRNAs (10):
mmu-miR-146a-5p, mmu-miR-133a-3p, mmu-miR-140-5p, mmu-miR-34a-5p, mmu-miR-29b-3p, mmu-mir-10a, mmu-miR-2861, mmu-miR-10a-5p, mmu-miR-206-3p, mmu-miR-1a-3p
